Organism: Xenopus laevis
Source: Alliance of Genome Resources disease annotations
Evidence codes: IEA electronic annotation

Associated genes (2):
- lpin2.L (lipin 2 L homeolog): implicated via orthology, IEA based on LPIN2 (Hsa)
- lpin2.S (lipin 2 S homeolog): implicated via orthology, IEA based on LPIN2 (Hsa)

Disease: Majeed syndrome
An autoinflammatory disease characterized by characterized by chronic recurrent multifocal osteomyelitis (CRMO) and congenital dyserythropoietic anemia that has material basis in homozygous mutation in the LPIN2 gene on chromosome 18p11.
Identifier: DOID:0061224
Synonyms: chronic recurrent multifocal osteomyelitis 1, with congenital dyserythropoietic anemia, with or without neutrophilic dermatosis; Chronic recurrent multifocal osteomyelitis, congenital; Chronic Recurrent Multifocal Osteomyelitis, Congenital Dyserythropoietic Anemia, and Neutrophilic Dermatosis; chronic recurrent multifocal osteomyelitis-congenital dyserythropoietic anemia-neutrophilic dermatosis syndrome; Congenital dyserythropoietic anemia and chronic recurrent multifocal osteomyelitis; CRMO1
Parent terms: is a autosomal recessive disease; is a autoinflammatory disease; is a chronic recurrent multifocal osteomyelitis; is a congenital dyserythropoietic anemia
